Relations of Homo sapiens LINC01587 in curated interaction databases, through Pathway Commons

LINC01587 interacts with ACTA2 (BioGRID) [PMID 28514442, 33961781]; APAF1 (BioGRID) [PMID 28514442, 33961781]; BLTP3A (BioGRID) [PMID 28514442, 33961781]; CDK5RAP2 (BioGRID) [PMID 28514442, 33961781]; CEP43 (BioGRID) [PMID 28514442, 33961781]; CLTCL1 (BioGRID) [PMID 28514442, 33961781]; CUL4B (BioGRID) [PMID 28514442, 33961781]; DGKH (BioGRID) [PMID 28514442, 33961781]; DIRAS1 (BioGRID) [PMID 28514442, 33961781]; HAUS7 (BioGRID) [PMID 33961781]; KIF11 (BioGRID) [PMID 28514442, 33961781]; LMNA (BioGRID) [PMID 24623722]; MAP2K1 (BioGRID) [PMID 33961781]; MTR (BioGRID) [PMID 28514442, 33961781]; RALGAPB (BioGRID) [PMID 28514442, 33961781]; RELA (BioGRID) [PMID 28514442, 33961781]; RIC8B (BioGRID) [PMID 33961781]; SEPTIN10 (BioGRID) [PMID 28514442, 33961781]; SHPK (BioGRID) [PMID 28514442, 33961781]; SMPX (BioGRID) [PMID 28514442, 33961781]; SPG11 (BioGRID) [PMID 28514442, 33961781]; UBA6 (BioGRID) [PMID 28514442, 33961781]; UCKL1 (BioGRID) [PMID 33961781]; VPS13C (BioGRID) [PMID 28514442, 33961781].